# CPEB1 (cytoplasmic polyadenylation element binding protein 1)

Organism: Homo sapiens
Source: ChEA3 tissue library, heart
Content: genes co-expressed with the factor in samples of this tissue

Co-expressed genes (300):
GPR183, ZNF566, RP11-80H18.3, SCUBE1, COQ7, GPN2, GCM1, ANKMY1, DUSP19, EP400P1, RP11-526A4.1, ING1, MAGIX, CEP41, TAF8, GALK2, EEF1A1P4, CAMK1G, ZNF253, IFT20, GSDMA, CXCL16, CTD-3105H18.18, MZB1, PLEKHD1,
RP11-334E6.2, ABCC2, CDH15, THADA, AC141586.5, MUC13, MROH8, ZNF419, CIROZ, SEC14L6, TSPAN19, CATSPERG, ABC7-42404400C24.1, ARSK, CHIAP2, CTRL, GSG1, AP1S3, TEX101, SLIRP, FBXO24, POLN, SGO2, C12orf76, KCNAB3,
SLC27A5, NIBAN3, UGT1A10, CNBD2, SPATA31C1, KLK10, MAP1LC3C, COQ10B, DYNC2LI1, SDR42E1, LRTOMT, SULT1C4, SDCCAG8, SGK3, PRELID3A, ACTG1P9, RNF212, PSG6, TDRD12, ELAPOR1, KRT18P59, HSP90AA2P, GCNT3, STAP2, RP11-52B19.10,
TTPA, PRKD3, SLC26A8, ACER3, LAX1, OTOA, FUT3, FAM90A24, TP53AIP1, RAET1E, EVPL, CCL28, UPP2, TGFA, INPP5F, ANKRD36BP2, CASP8, RAET1K, ETF1P2, MTBP, AP003068.18, RP11-386I23.1, SCML4, CD70, SPATA21,
KLF2P4, NTRK3, TSSK1A, RP11-1016B18.1, RPS11P6, AP1G1, PCDHA9, GNG3, DISP1, ADH4, MAP3K15, RP11-331G2.6, RP11-212P7.1, FAM9B, CLLU1, ARHGAP42P4, KCNC2, PDILT, RP11-98P2.1, PPP1R26P2, CKAP2P1, SLC25A38P1, GFRAL, AC083899.1, USP9YP3,
GAPDHP20, PATE1, AC007551.2, FRMPD2B, RPSAP5, SLC6A11, OR14C36, RP11-294C11.8, AC009518.2, AGGF1P3, RP11-28O3.1, RP11-160H12.3, KRTAP5-5, SIGLEC21P, RP11-72M10.8, OR7D1P, RP11-15H7.2, RPL21P135, OR11H6, AC008686.1, OPN1MW, RP13-130D24.1, DDX6P2, DUX4L19, RPSAP69,
MDS2, C4orf36, KRT76, ZNF33CP, GALR1, IKBKE, KCNV2, PKMP5, SHC1P2, RP3-499B10.3, CPB2, KB-1980E6.2, RGS8, TNRC18P3, ARHGAP8, RP11-270M14.1, PNPLA1, SLC9A4, SWSAP1, OTOG, RPS6KA5, KRT8P11, RP11-402K9.1, RP11-820K3.3, AK7,
UBASH3A, CACNA1B, STAR, CLCN2, MPZL3, KCNJ10, ZCWPW2, CFAP74, C16orf95, TMEM191C, TWIST1, TRPV4, DEF6, HERPUD2, HMGB1P8, RIMKLBP2, CD101, FCGR3B, KRT15, SPC25, NEK2, ADARB1, TULP2, SLC16A2, YRDC,
TNFRSF9, RNASE10, SLC7A14, MRI1, ACBD7, IL1R2, PSTPIP1, DCDC1, CFAP46, TRIQK, B3GALT1, NAV3, SLC51A, MUC20P1, MS4A4E, RP11-451G4.2, DDX25, NFKBIB, SMCR8, EPHA5, ZNF677, MMP8, MGMT, TMEM138, RP11-345J4.3,
FAM161A, TREM1, CCDC125, RP11-586D19.1, AMDHD1, SLC38A11, NOS2P3, BMP8B, ZFR2, PRDM7, VRK2, APOBEC3G, CACNA1A, ZNF114, MPPED1, RP11-484L7.2, TYW5, ZNF765, ST7L, INIP, P2RX3, TAOK2, SLC35E3, ZNF544, ATP10B,
EMC4, MANSC1, ZNF585A, ZNF439, SSUH2, DLGAP1, GIMAP2, NUDT12, PROSER3, CINP, TMEM68, ZNF556, SANBR, HLA-DQB1, ZNF486, RSRP1, ZFP64, NEIL3, TENM1, ZNF440, GMIP, SIGLEC14, MFSD2B, IL7R, HDDC3,
C1orf216, SIPA1L3, DCAF16, PPP6C, BRPF1, EED, CC2D1A, SMOX, NABP2, LIMK1, C16orf89, CNTN1, FRMPD1, NT5DC3, USP54, RAP1GAP, LY75-CD302, CEP76, ANKRD36B, ASB7, TCFL5, FHDC1, ERCC4, PSMD12, TSSC2
